Kinase: CASK (calcium/calmodulin dependent serine protein kinase)
Organism: Homo sapiens
Source: KEA3, mentha library
Content: binding partners from mentha

Interacting proteins (81):
- TUBA1A (tubulin alpha 1a)
- F11R (F11 receptor)
- SRPK2 (SRSF protein kinase 2)
- TIAM1 (TIAM Rac1 associated GEF 1)
- TGOLN2 (trans-golgi network protein 2)
- MARS1 (methionyl-tRNA synthetase 1)
- ERBIN (erbb2 interacting protein)
- MLLT6 (MLLT6, PHD finger containing)
- DUSP3 (dual specificity phosphatase 3)
- SNTB2 (syntrophin beta 2)
- APBA1 (amyloid beta precursor protein binding family A member 1)
- DTNB (dystrobrevin beta)
- ELAVL1 (ELAV like RNA binding protein 1)
- GCNT3 (glucosaminyl (N-acetyl) transferase 3, mucin type)
- MLX (MAX dimerization protein MLX)
- WNT7B (Wnt family member 7B)
- EPB41 (erythrocyte membrane protein band 4.1)
- ARHGEF26 (Rho guanine nucleotide exchange factor 26)
- TBR1 (T-box brain transcription factor 1)
- PTGS2 (prostaglandin-endoperoxide synthase 2)
- SDC2 (syndecan 2)
- EP300 (EP300 lysine acetyltransferase)
- ZNF414 (zinc finger protein 414)
- DUSP10 (dual specificity phosphatase 10)
- CASKIN1 (CASK interacting protein 1)
- CDK9 (cyclin dependent kinase 9)
- SLC16A6 (solute carrier family 16 member 6)
- TUBB3 (tubulin beta 3 class III)
- SDC1 (syndecan 1)
- PPM1B (protein phosphatase, Mg2+/Mn2+ dependent 1B)
- ABLIM1 (actin binding LIM protein 1)
- EPS8 (EGFR pathway substrate 8, signaling adaptor)
- BNIP3L (BCL2 interacting protein 3 like)
- KCNJ12 (potassium inwardly rectifying channel subfamily J member 12)
- ZNF785 (zinc finger protein 785)
- KIF26B (kinesin family member 26B)
- NEDD1 (NEDD1 gamma-tubulin ring complex targeting factor)
- SH2D4A (SH2 domain containing 4A)
- NTN4 (netrin 4)
- ARIH1 (ariadne RBR E3 ubiquitin protein ligase 1)
- ELL2 (elongation factor for RNA polymerase II 2)
- LIN7A (lin-7 cell polarity scaffold A)
- P2RX7 (purinergic receptor P2X 7)
- PRKN (parkin RBR E3 ubiquitin protein ligase)
- UIMC1 (ubiquitin interaction motif containing 1)
- HGS (hepatocyte growth factor-regulated tyrosine kinase substrate)
- TRIM26 (tripartite motif containing 26)
- PLK2 (polo like kinase 2)
- LIN7B (lin-7 cell polarity scaffold B)
- PCBP2 (poly(rC) binding protein 2)
- PTPDC1 (protein tyrosine phosphatase domain containing 1)
- RPH3A (rabphilin 3A)
- TSPYL2 (TSPY like 2)
- TRIM22 (tripartite motif containing 22)
- CNTNAP2 (contactin associated protein 2)
- LIN7C (lin-7 cell polarity scaffold C)
- PRKD2 (protein kinase D2)
- PPP4R3A (protein phosphatase 4 regulatory subunit 3A)
- IL15RA (interleukin 15 receptor subunit alpha)
- MYCL (MYCL proto-oncogene, bHLH transcription factor)
- DLG1 (discs large MAGUK scaffold protein 1)
- LAMP1 (lysosome associated membrane protein 1)
- IL18 (interleukin 18)
- EEF2 (eukaryotic translation elongation factor 2)
- EZR (ezrin)
- CNTNAP4 (contactin associated protein family member 4)
- ATP2B4 (ATPase plasma membrane Ca2+ transporting 4)
- WHRN (whirlin)
- PLEKHA7 (pleckstrin homology domain containing A7)
- ID1 (inhibitor of DNA binding 1)
- PCM1 (pericentriolar material 1)
- DLG4 (discs large MAGUK scaffold protein 4)
- FOXRED2 (FAD dependent oxidoreductase domain containing 2)
- KLHL2 (kelch like family member 2)
- CEP128 (centrosomal protein 128)
- KCNJ4 (potassium inwardly rectifying channel subfamily J member 4)
- SPATA2 (spermatogenesis associated 2)
- FCHSD2 (FCH and double SH3 domains 2)
- ARHGEF7 (Rho guanine nucleotide exchange factor 7)
- MYBPHL (myosin binding protein H like)
- TMEM17 (transmembrane protein 17)
